Organism: Homo sapiens
Source: Enrichr library DisGeNET
Set type: genes associated with a disease
Resource: https://www.disgenet.org

Genes (309):
A2M, ABCB1, ACE, ADAM10, ADAMTS13, ADCYAP1, ADRB2, AFM, AFP, AGFG1, AGTR1, AHSG, ALAD, ALB, ALOX5, AMBP, AMN, ANXA1, APOE, AR, ARG1, ARG2, ATF3, ATIC, ATM,
ATP5F1B, AVP, AVPR1A, B2M, BACH1, BAD, BAX, BCL2, BCL2L1, BCL3, BCR, BDKRB2, BGN, BMI1, BMP2, BMP7, C3, CALCR, CASP1, CAT, CBX7, CCL2, CCND1, CCR5, CD44,
CD5L, CDK4, CDK5RAP3, CDKN1B, CDKN2A, CDKN2B, CFB, CFH, CLU, COMMD3-BMI1, COMT, COX5A, COX8A, CP, CPOX, CPT2, CRP, CRYZ, CSF2, CST3, CXCL1, CXCL12, CXCL8, CXCR4, CYBA,
CYP27B1, CYP2C19, CYP2C9, CYP2D6, CYP3A4, CYP3A5, DAXX, DDIT3, DECR1, DGKE, DMP1, ECE1, EDN1, EGF, EGFR, EGLN1, EGLN3, ELANE, EPAS1, EPHX2, EPO, FABP1, FAS, FGA, FGF23,
FIS1, FN1, FOXM1, FSTL1, FYB1, G6PD, GAS6, GATM, GC, GDE1, GFER, GOT2, GPNMB, GPX4, GRN, GSK3B, GSR, GSTA1, GSTM2, GSTP1, HAVCR1, HBEGF, HBG2, HDAC3, HDAC5,
HES1, HEXB, HGF, HIF1A, HLA-DRB1, HMGB1, HMGCR, HMOX1, HNF1B, HP, HPRT1, HPSE, HPX, HSPA1A, HSPA1B, HSPA4, HSPA8, HUWE1, HYOU1, ICAM1, IDH1, IFNA2, IGF1, IGF1R, IGFBP1,
IGFBP2, IGFBP3, IGFBP4, IGFBP7, IL10, IL17A, IL18, IL18BP, IL19, IL1B, IL20, IL2RG, IL6, INS, JADE1, KAT7, KCNJ11, KIF3A, KL, KLK1, KNG1, LCN2, LCP2, LGALS3, LINC01194,
LPIN1, LRP2, MAP2K7, MB, MBD2, MBL2, MDM2, MEP1B, MET, MFN1, MIOX, MIR10A, MIR140, MIR155, MIR182, MIR192, MIR200C, MIR21, MIR210, MIR301A, MIR423, MIR4640, MLKL, MMP2, MPO,
MSC, MTHFR, MTOR, MUC1, NBN, NES, NFE2L2, NFKB1, NFKBIA, NLRP2, NOS2, NOS3, NOTCH1, NOX4, NPHS2, NPM1, NPPA, NPPB, NQO1, NR1I2, NTN1, OCLN, OGA, ORM1, PARP1,
PCNA, PGR-AS1, PIK3CB, PKD2, PLG, PNPLA2, POU2F2, PPARA, PPARG, PPARGC1A, PPARGC1B, PREX1, PTAFR, PTEN, PTGER4, PTGS2, PVT1, RAPGEF3, RARB, RASSF1, RB1, REN, RIPK3, RUNX1, RUNX1T1,
SCGB1A1, SERPINA1, SERPINA4, SERPINC1, SHH, SIRT1, SIRT3, SLC11A1, SLC22A1, SLC22A12, SLC22A2, SLC22A24, SLC22A6, SLC22A8, SLC25A37, SLC26A1, SLC29A1, SLC2A6, SLC2A9, SLC31A1, SLC33A1, SLPI, SMAD7, SOD1, SOSTDC1,
SPP1, STX2, TBX2, TBX3, TCHP, TCN2, TF, TFF3, TGFA, TGFB1, THBD, TIMP2, TLR2, TLR4, TNF, TNFRSF12A, TNFSF12, TNFSF12-TNFSF13, TP53, TSC1, TTR, TWIST1, UGT1A1, UGT1A9, UOX,
UTS2R, VCAN, VEGFA, VEGFC, VHLL, WNT4, XDH, YAP1, YY1AP1

Gene set: Kidney Failure, Acute
